Transcription factor: REL (REL proto-oncogene, NF-kB subunit) (part 2 of 3)
Species: Homo sapiens
Database: TFLink, small- and large-scale evidence

Targets, continued:
ZNF653, NFE2L2, LPAR2, DERA, ATG3, TMPPE, IFIH1, AMBRA1, C16orf46, GPBP1L1, ARPP19, RARG, DHFR, ZNF593, BCORL1, ZNF69, MTHFR, WDR6, EFR3A, SLC7A11, FAM111B, MAP2K3, CMAS, PARP14, GANAB,
NUP43, CPLANE1, LRIG1, ZNF18, NUSAP1, AXDND1, TRIM26, DDX41, EEF1AKMT1, NCAPD2, FLVCR2, CFL1, NEK9, HSD17B14, PRC1, BBX, LRIG2, CCDC69, ISL2, EVI5L, NAA38, CBR4, QPCTL, ATF6B, GALNT11,
BUB1, C22orf42, COL19A1, CNOT1, DTX1, PYGB, SQSTM1, TPR, SERINC1, DNM1, ZNF687, TSPAN18, INO80B, WDR44, HMGCR, GRPEL1, MEA1, TERF1, PDCD6IP, PDSS2, GLRX, ZNF532, ANAPC5, MRPS35, KXD1,
GSAP, PDAP1, ERH, PXN, TLN2, CD55, EIF4A2, DCTPP1, CCDC88A, DCAF15, TONSL, STK17A, TRIO, SNX12, LYSET, ANO9, WDR5B, TRIP4, KAT2A, POGK, TMEM217, NBEAL2, ZNF224, ZNG1C, EIF3B,
APC, TIMM44, AP2B1, RPL15, TRIP13, FKBP11, ANKRD46, FSD1L, ANKRD33B, CCDC124, NSUN7, PRPF18, BRMS1L, CHMP2B, MRM2, KDM4A, TMED1, GTF3C6, STYX, SYBU, UNC45A, NDUFAF8, ATOX1, TSPAN10, ENPP3,
C11orf91, IFT20, SMIM29, C1orf122, OGFR, SLIRP-OT1, RPL5, NTNG2, POU3F1, H4C1, NDRG1, TLNRD1, CALHM2, ATP5MC1, ZNF28, CAGE1, RPL4, GRAP2, USP30, NAA50, MAGOH, ZNF205, ANK2, BMPR2, SLC25A15,
NAP1L1, CPEB4, ASH2L, SFXN4, METTL3, MRTO4, IPO13, ABCA7, SPTSSA, ARB2A, ZNF57, EME2, CRTC3, TICAM1, TIMM8B, INO80B-WBP1, RXRA, TARS3, TUBGCP3, RAD23B, SS18L2, IFT25, INPP4A, NDUFC2-KCTD14, LIN54,
BCS1L, PLGRKT, TAF9B, ZFP14, RHOH, UCHL5, SENP8, TEX9, ARFGAP2, ANKAR, HDHD5, SLC30A3, GIMAP1-GIMAP5, SCRN2, TSR1, LRRK1, ELP6, TMEM116, MRPS14, IL2, KLF5, CAPS2, CFL2, RC3H2, CATSPERG,
ELK3, UQCRC2, RPLP1, RBBP6, PKHD1L1, UQCC5, SCARB1, UBE2Q2, ZNF318, GMFG, IDH3B, KLHL25, GFOD2, SETDB1, MRPL18, SRXN1, TTI2, APLF, FRMD6, ACTN1, ZNF699, IST1, MED20, SPTLC1, PTPN22,
CLK3, KDM1A, SC5D, GRIN2A, ZDHHC13, POLR2J3, ESCO2, ZNF207, NDFIP2, RWDD2B, NDUFAB1, PGLS, DRC2, SRCAP, HMGCL, RBM8A, SEC24B, LMAN2L, FYN, CD79B, FBXO30, PHB2, DNPH1, JARID2, ATP13A3,
FOXRED1, RBM45, AKIRIN2, ZKSCAN1, VAV2, CTBP1, MIGA2, CDCA7, SGSM2, SLC35E2A, CCDC74A, MND1, PDE4A, PSMD3, RPL17-C18orf32, POLR2M, EIF1AX, SELENOH, SYNGR2, GLCE, EVL, SLAMF6, IFT46, TXNDC15, KLF14,
PIAS4, INKA2, TXNDC16, LIX1L, CNTN4, ENPP4, FRMD8, G3BP2, PRPF6, RSPO2, MAN2A1, PPM1A, GABARAPL2, COL20A1, PBX1, TEX10, NDUFC1, DDX19B, PACRGL, SDHAF2, TMBIM6, PLEKHG4, FBRS, MYEF2, ATAD2,
SDHAF1, SPRY1, ISOC1, ZNF33A, NEIL3, CCDC191, DCLRE1A, PSMB10, MRPL38, IRF3, SRGN, MAPRE1, TNFSF10, NEK6, SRSF4, ARPC3, ZNF559, FBXO41, PSMC6, FAHD1, HNRNPH3, RAG1, RBAK, MORN4, SPTAN1,
DUSP10, HMGA1, SAXO1, INTS7, HEATR3, TGFB3, CDC37, ZNF774, RSAD2, MCM9, SH2B3, H6PD, ZBTB32, MIDEAS, CLNK, RAD23A, RPH3AL, L3HYPDH, PHF13, MACIR, NENF, ST3GAL6, CCDC174, SLC38A9, TMTC3,
PAM, PTP4A2, DERL1, ARHGEF19, NIBAN2, CDKN2A, PLLP, SERINC4, SOX9, BATF, ATG13, RINT1, ZNF169, CCDC28B, CYTH2, RPE, PRKCZ, CBLL1, HSPD1, HNRNPA1, FLOT1, SMIM1, GIMAP1, SLC25A51, ZC2HC1A,
EPC1, TNFSF4, YEATS4, ORC3, SPATA33, SLC29A2, PYROXD1, SHISA5, FTL, CLEC16A, CENPP, CDK12, ANAPC7, ABHD10, MRPS22, SLC16A1, CERS4, CDH24, RNF31, PRPF38B, STAT2, GPD1L, COP1, PHOSPHO2, DYNC1H1,
CPSF4, CLSPN, GPRC5B, TMCO4, ARID3B, RPL10A, SMIM20, PLCD1, RAB11FIP3, ZSCAN9, FASTKD4, EFCAB6, TOPORS, CCNH, RAD9A, IGFBP7, SIRT3, EBF1, EIF3J, THOC7, EEF1D, PSORS1C1, BBS1, EXOSC1, MED27,
SERGEF, SANBR, CCDC86, TYW1, PSMA6, UTP11, TRAPPC1, ZNF778, CDC20B, ZNF287, MRM1, SCYL3, ATF7, RPL28, ZNF189, ATF7-NPFF, KCTD14, RAD51D, ATP5MG, ZNF649, TGM5, ZNF544, GPR157, LSM7, NCSTN,
ERLIN2, ITPRID2, PKM, TRIM44, OAZ1, PARVB, PEF1, SNRPE, ZNF689, ZSWIM4, ANAPC13, MLST8, ZBTB17, RPS19, CDK2AP2, DST, STX17, HECTD3, PRKAG1, TRPT1, SF3A1, B4GALT6, ZBTB43, GOLT1B, CDKN3,
SAMTOR, ARHGDIA, RUFY4, RALY, FDPS, DEPDC4, ELAPOR2, CDK9, RNASEH1, BARHL1, NFKB1, RSL24D1, TUBA1B, KDELR2, BAZ1B, LMNB1, TRAF4, NFU1, RNF113A, RFXAP, OAS2, VPS72, IFT74, SLC33A1, ING1,
PIK3CD, PRRC2C, PLEKHG2, MBIP, RFX1, SUMF1, NCF4, NDUFB8, BET1L, PLK2, TMEM38A, RPS16, GRN, TOR3A, SNAPC4, BNIP1, MBD2, PPP1R15A, MTG2, TLR10, DNAAF11, GAA, NIN, STAM2, ACACA,
DLL4, SYNE1, FBXO48, ZC3H13, PEG10, PYURF, RNF214, RGS9BP, PCDHGC3, PRR4, CXCL8, COG1, PPARD, ATP2A1, EXO5, NR1I2, FAM131C, PHKB, CSNK1A1, RPA1, ATP11B, DCTD, ABCB4, ABHD3, ZNF576,
ATG7, SLC35C1, SLC39A10, SNX19, EDEM3, SMCHD1, GNE, VPS37C, ALOX5, FBXO45, TAPBP, CISH, IL3RA, NR3C1, TNKS2, ZNF616, PSME2, CEACAM21, POLD4, ZNF93, SMARCC1, SGPP2, SLC36A1, STIP1, FJX1,
CEP63, PHYH, EZH2, APOBEC3G, FBXW2, IL32, PALS2, DLD, HDHD2, PUF60, NDUFB9, PLEKHH1, PAIP2, POFUT2, SEMA7A, MTG1, WDR87, ODF2L, ABRAXAS1, FERMT3, KRTAP9-6, NAB2, SPCS2, AURKB, OPA1,
MED14, VMAC, NF2, PREPL, GNB5, NUCB1, AKIRIN1, RPIA, RIPK1, ZNF614, NLK, PPP1R1C, RPRD2, USP35, HERC3, AP1G1, SRSF5, PITRM1, ANXA5, RPRD1A, PRKN, TRIM52, MED29, SETMAR, MRPS21,
ARHGEF12, ANKRD10, PCMTD2, TMEM191C, NIP7, ZNF485, TRAPPC6B, MASTL, STOML2, CDHR2, FBXO6, OXR1, TFAM, POLQ, WRAP53, GLMN, RFX3, GPR183, COPS7B, SNTB2, CENPBD1P, GPER1, ZFYVE27, C4orf46, EPHB1,
GRB2, TFB2M, RDH10, EPB41L2, DNAJB11, RNF34, TSNARE1, FOXK2, SNX32, KCTD10, GTF3C1, COPE, PEX1, CBFA2T2, DGKD, NUBP1, CAPN8, SEPTIN8, SOX7, ZDHHC24, USP47, ME2, ATP8B2, MSANTD4, FBXL18,
TSPYL1, STXBP2, MTRF1L, UCP2, CEP126, VAMP7, XYLT1, ATF3, TMEM106B, MVB12A, MIA2, MCRIP2, TRMT61B, CDK1, RPL19, ZNF875, SFSWAP, ZC3H18, AAK1, TLR1, MAN1A2, ZNF146, USP5, UBAC2, ZNF564,
IDUA, ATP6V0B, PHF11, TMEM50B, VPS52, REV1, PPP5C, MDP1, DLG4, BBS10, TNPO3, ERLIN1, CLCN6, FANK1, COMT, EIF1AD, JADE1, ERCC1, BIRC6, TM7SF3, RSBN1, TRAJ28, ZNF629, ZBP1, KYAT1,
PRKAB1, PHYKPL, TIMM23, C1GALT1, NTAQ1, BACH1, PFN1, TRA2B, IFIT2, CCDC12, IFT70B, TYW5, MYL11, LHPP, TIA1, BRAT1, TSR3, SKA2, PRDX2, SMIM19, NGRN, ROMO1, CLOCK, VPS9D1, TIAL1,
ERAP1, ZNF490, STAT5B, HARS2, TICRR, FAM114A2, KCNH4, CDC25A, UBR1, TMEM126B, ZNF343, PRR14L, SARM1, MORC2, TAS1R1, AARS2, APOM, CERCAM, COPS8, ITCH, NOAZFP, RMDN1, SMPD4, EPN1, GLRX2,
MTRNR2L6, ATP5PO, RSL1D1, BICD2, PPEF1, ZNF823, CUTA, POPDC2, ATF1, RGS9, NBEA, ZC3HAV1, DMXL1, TMEM143, CCNI, TRA2A, ZNF19, TSHZ1, ZNF575, TVP23B, SMS, TLE1, ARRDC3, ACTN4, EIF4G2,
SPR, SRSF6, EXT1, MYO18A, ANKRD65, MFSD1, HEY1, CCDC90B, C5orf15, POLE4, LRRC75B, BLOC1S1, SRRT, ZAR1L, CDAN1, SHARPIN, POP5, NOP16, PPP2R5E, PFDN1, YPEL5, ZFP30, METAP1, RGS19, NOL12,
NUP98, CNNM4, WIPI1, USP22, ZNF394, EEF1A1, KANSL1L, CA13, TPP2, TRIM33, LACTB2, TMEM184C, POLR2D, NAT14, IDS, BBS7, UQCRH, MECR, SH2D2A, ECH1, ERICH6, PCSK4, GLT8D2, PSMC1, MBTD1,
CC2D1B, SLC25A11, TOR1A, GIT2, GPN3, OXSM, NAA40, PMPCA, CALM2, FCMR, GPR160, KPNA6, SEC61A1, NEDD1, FZD4, NBR1, BTBD9, HNRNPF, SNX25, DNAJA1, ANKIB1, MBLAC2, ARSG, DGAT2, PIK3CG,
BRCA2, TCP11L1, HSF1, BAZ2A, SWI5, ZHX1-C8orf76, CINP, FEZ1, CD200, PNISR, EMP3, CFAP97, ESF1, TSPO, PSMG2, TMEM43, NUDT21, MROH1, SLC9D1, MPRIP, GRIK4, RPS6KB2, MED9, ECHDC3, ZNF740,
SP3, RIC3, TMEM14B, VCAM1, GKAP1, ZNF736, PSME4, RICTOR, UEVLD, CORO7, EHMT1, CDR2, EIF3H, PPP1CC, DZANK1, BCL2A1, SVIL, LSM12, CFAP70, RAP1B, FTSJ3, CXCR4, DNAAF3, ARID5A, GLB1L,
HCCS, LAMP1, RAD1, BRD8, NOTUM, ASAP1, LUC7L3, STAT1, ZNF74, B4GAT1, ATP1B1, RPL23, ARHGEF25, MIIP, TVP23C, SUPT16H, IMMT, PDCD6, S1PR2, ARHGEF7, TAGLN2, CLHC1, KTN1, VCF2, NAPRT,
FRAT1, LAMA5, ID2, PES1, BTBD10, AP4E1, RNASEH2B, COX11, INTS12, ZNF223, VPS8, CENPA, GRSF1, NAPEPLD, HPCAL1, DNAJC24, MEX3C, UQCC3, MYO1C, PPP2R3A, ROBO1, TMPO, ACTG1, ADAMTS13, ITPR3,
SPMIP6, CTU1, BCAP29, HCFC1R1, IL12A, SSR2, ALKBH8, CCP110, GYG1, LTAP1, PHIP, TBC1D25, MZF1, PCBP1, DPY19L4, CHSY1, CD2AP, NDUFA8, JAK3, ZNF197, GLO1, PLCG2, GNB2, PPM1D, PSIP1,
CEP192, WBP2NL, ELAVL1, AXIN1, PDZD8, MEAK7, RPUSD2, TFG, MRPL48, DOK1, NT5C3B, CNDP2, RELA, PITPNA, PIK3R5, DUS4L, VPS37B, CACNA1A, PNPLA4, ST3GAL1, ETV4, VEZF1, ACSF3, ST8SIA4, USP36,
ATPSCKMT, NUDCD2, QKI, ABR, GALNT2, DEAF1, NUP88, GPAT3, LCN15, CNR1, EBAG9, HEATR6, RHOB, LAMTOR5, PRSS2, RRP1, BCL2, PTGER4, EIF4EBP3, PHPT1, ABCA5, SREK1, CTNS, CARD16, CDS2,
ZDHHC16, RHEX, WWOX, POLR3H, RBBP8, GNL2, KIAA0513, ANP32E, RASGRP2, TMEM259, PLEKHA8, WDR43, XPO6, METTL6, SIRT6, UBA52, H2BC11, GM2A, RFLNA, SRD5A1, RRAD, RPL31, KIF16B, SNX13, ZFHX2,
MUL1, CCDC106, FAM219A, FOXM1, ALDH1A2, CAMKMT, TRIM41, PKMYT1, NEURL2, TPST2, ACTR3C, ZDHHC5, TMEM242, CUL2, SLC4A1AP, ABHD12, THG1L, PUM2, HK1, LRRCC1, TIPE1, TIFA, KMT2D, CPLX2, ZP3,
TSSK6, CRK, INPP1, TMEM232, MT-ND4L, EIF2B1, HERC5, PANO1, EXD3, GALNT6, VWA7, MAP4K5, MTCH1, VWA3B, PARG, SIRT7, H3C15, SGK3, CLIC1, ATXN7, BICDL1, ITPR1, CCDC92, ZDHHC23, PABPC1,
FOS, EIF2S3, ASDURF, MEN1, GCC1, LRP12, MFSD11, RAF1, GMNN, EMC8, ANLN, SAP30, DRC10, SKA1, PSMD7, NRROS, UXT, WDR7, VWA8, EPSTI1, PYCR3, DENND4A, LOXL3, PINK1, POLR2A,
LY6E, RAB22A, HSD17B7, EXOSC8, TECR, CASP12, WDFY4, USP7, TLCD1, RALB, EXOC7, CYP2E1, CCDC3, TRIM37, KCNN1, ALOXE3, CR2, PEAK1, RFXANK, NOD2, HIKESHI, IFT27, CAPZB, PAXBP1, NEMF,
RPS18, SCO1, CST9, AFG2B, VASH2, KCTD9, FAM13A, UBE2L6, RBFA, CD302, WDR31, SNX16, ARSA, CXXC5, GJA3, PEX6, MRPL36, TMEM135, CLTA, LONP2, SLC16A5, PCTP, TBC1D23, COPS6, BSG,
COQ10A, DNAJA2, KLHL17, SHF, USPL1, E4F1, CEP170, ZNRF1, SOX12, ZNF296, TYMP, ISLR2, ERP29, ASTL, TRAPPC4, ABCA8, ZNF133, RABL2A, FNDC3A, UGP2, CES2, ANKEF1, MTRR, MRPS5, TRIM4,
NCR3LG1, HOXC9, NCALD, KLLN, FURIN, PAFAH1B1, SH3BP2, MTUS1, CCZ1B, STIM2, MAP4K3, PIH1D1, DDX47, ZNF280D, JOSD1, GNPTG, METTL25B, TMEM161A, SRGAP1, USP11, SNU13, ZNF526, COQ2, CLBA1, MPG,
MYH9, IRF2, MAPKAPK5, SCNN1G, POLR1D, CHAF1A, SLC38A7, ANKRD20A3P, CHRNA5, CNIH4, ZFAND2A, SERINC5, ABCD2, IPPK, SGF29, FCHSD2, STAT4, ZBTB48, STXBP3, PSAP, CEP290, IMPA1, SNAPC5, PAFAH1B2, SAE1,
DNMT3B, ILKAP, FERRY3, PRPF40A, ZNF703, MRRF, MDN1, SAP30L, DENND1C, CD19, TMEM127, CRLS1, TMEM222, HARS1, ZNF696, AHSA1, ZNF233, MAN2A2, FKBP1A, SPINDOC, MCTP1, PSPH, HPS1, SRGAP3, UBL3,
EXOSC5, TOMM34, SLC25A24, PRPF8, KMT5B, CEP57, KLHL42, TXNRD2, CT62, MRPS11, RETREG3, SPATA20, FKBP7, CDIP1, DRG1, CACYBP, MON1B, FIG4, ACIN1, NFXL1, ZNF345, DLG1, PDCD1, ARID4A, IRF2BPL,
CEP95, SIAH1, FRYL, FBXO28, HDLBP, LTO1, DTX3, MORF4L2, ETFRF1, MAFA, ABHD14A, GGCT, INPP5E, DDX42, BMAL1, NAF1, ZNF219, TXN2, HRAS, BMP8B, PIK3CB, ZNF320, WDR90, MLF2, PDCL3,
IRF5, PPT1, PUM3, TMEM216, ANAPC4, SNX3, AGBL2, WASHC4, GPR132, TIMM17A, ZNF768, SAMHD1, TMEM131L, BYSL, ISG15, MAP3K3, RPS6KA1, KLF7, MCCC2, SLC39A4, GLOD4, P2RY12, ERMARD, UQCR10, FAM216A,
LBH, P2RY10, CCHCR1, MKLN1, SPATA32, SEC61G, ZSCAN29, SLC35E2B, RAD52, FBXW7, PCNA, WDR35, ANKRD9, PEDS1-UBE2V1, DBI, NIPSNAP2, VPS13B, ZNF100, SS18L1, IFNGR1, DLGAP4, NPTN, HMMR, TAF6, PPID,
HGS, LDAH, FDX1, FBXO11, DEDD2, IL21R, POFUT1, ICAM4, NDUFB10, CFDP1, DENND2D, HEBP2, ARK2N, YJU2B, SLC38A12, BSCL2, RPL23A, MTREX, DPAGT1, EPOR, NOC2L, RPL24, PRDX5, DHDDS, DCUN1D2,
SPRING, HIF1A, NDUFAF4, SLC2A6, IL6, EXOC3, ZNF319, QTMAN, HP1BP3, UNC119B, PLEKHB1, MTFR2, WNT11, ZNF445, PCDH18, RAPGEF1, BUD31, ADCK1, FNDC5, NEURL3, FXYD5, CYTH1, ETFDH, IL16, UBE2G2,
RRAGA, VPS45, PRDX1, GPR21, JMJD1C, PRP4K, ZNF763, CDK6, ATP5MC2, RNF40, ASB8, THAP5, PBX2, SMIM30, GPR137, CLEC2B, ZNF816, CSMD2, EXOSC3, EP300, KYNU, CDC7, CCND2, LILRB4, HAUS1,
RHOBTB2, CILK1, NDUFA12, HCAR3, SCAI, NMT1, SYNGR1, CDC16, TPMT, DAPP1, SMARCD2, KDM5C, MTMR12, GFOD1, ZNF404, PIH1D2, TRIM5, EXOC6, ELOVL1, ZNF706, KDM4C, COG3, YPEL1, SEPTIN10, RPL26L1,
DGKQ, CLN6, ZFP90, HMGN4, CYRIA, KCTD21, USP54, RUNDC3A, ZNF382, ZNF708, RABL3, CFAP410, ADO, SLC37A1, CDC40, HSH2D, ZSCAN12, ATAD5, INPP5F, PRIM1, ZNF132, SEC63, SHB, SLC35F5, PRPF4,
ALOX12B, FNBP1, ZMAT5, SERF2, DNAJC13, SEC22B, GLRX3, PHF14, SSR4, UBR7, ODAD1, TRIM62, TTC12, CCDC15, FDXR, RBAK-RBAKDN, SMUG1, ACOX1, FLI1, USP40, NRDC, EGLN3, JMJD6, SGK1, AKAP8,
GIPC1, MORN1, PDIA6, LSP1, AATF, FAM78A, BORA, GP1BA, PDS5B, LRP6, NUMA1, LDLR, GLIPR1L1, ADAM10, TMSB10, CHURC1, SIKE1, ELF1, GSDMA, STK38, RIN1, MXI1, RALGPS2, PCBD1, ZNF765,
DDIAS, AMPD2, STK11, PPFIA3, ARL16, PIP5K1B, YIPF6, PRSS56, MED23, RIC8B, PALB2, FBXW8, RNASEK-C17orf49, CAST, CLPP, ZNF24, STX16, NUP205, KIAA1549, PARP6, ADAR, TMEM175, DMWD, PLAC9, TCF4,
CCDC71L, JUN, DCAF12, RAVER1, HLA-DQA1, DDX59, OIP5, CENPS-CORT, PRKDC, APH1A, NRAS, TSPAN4, COMMD3-BMI1, ZNF718, NREP, EFHC1, TYMS, ACAP2, RPS17, OFD1, PITPNB, NIBAN3, TULP3, GH1, PIM3,
ENO3, TNFRSF21, MT1E, FBF1, TMEM260, CRELD2, ETAA1, TVP23A, TBKBP1, PDPR, USP12, TTC21A, LEMD3, GRINA, ABCB8, NME5, UGGT1, WDR38, BAG4, SLC39A11, RPS6KA3, SDF2, RIPOR2, MIB1, PSMG4,
MNAT1, IGLV4-69, UPF2, SNRNP27, INCA1, CLK1, PSMG3, APAF1, NABP1, CNST, SLX4, NR2C2, IRAK3, TM2D2, BABAM2, KMT2C, ADA, MTMR1, ENPP1, POLR2B, ARID5B, ARF5, BRPF1, ZWILCH, TBL2,
ACTN3, FAM149B1, SPA17, ZNF71, DNAJC27, SH3BP5, HNRNPUL2, CACNB2, TCF12, TENT4B, EFNA4, PRDM8, ZSWIM9, SRPRA, UBE2J1, D2HGDH, IP6K2, SLC4A7, PHC2, SPMIP4, MEPCE, WDR53, UBA3, NQO2, HJURP,
H2AC21, CIP2A, ZSCAN23, PEBP1, ZMYND12, NT5C, RCBTB2, ZNF383, SLC48A1, PGAP6, TOP2A, MRPS2, TRMT10B, RECQL5, EIF2S1, HIGD2B, GLUD1, CARD19, MAST4, ANXA4, DALRD3, MCFD2, ASPM, CNOT7, ANKS6,
MKKS, NF1, ISY1, FAM107B, KYAT3, PSMC4, PGM1, VPS36, ANKRD42, B4GALT5, AMDHD2, BRPF3, SERPINI1, AGK, CHURC1-FNTB, SEC24D, CCDC136, TMEM14C, ZNF608, OTUD7B, TTYH3, UBE2H, ZNF623, ZNF75A, AP5M1,
EHBP1L1, FBXO36, MED17, MSTO1, TEX264, RORA, LRRC45, KIF22, COASY, P3H1, WAS, LIPH, FIRRM, ZNF420, PNPLA8, MGLL, TRIM65, NUS1, AHSA2P, PIGV, RAB24, TMEM192, DPP7, ZNF891, LUZP1,
SLC5A3, CLUH, CCDC40, HLA-DPB1, TIMM22, ASH1L, RHBDD2, CRCP, ZNF304, RRAS, C20orf96, RPL38, MAGT1, RBM43, RTN3, SRRM1, TPRKB, SRSF3, MRPL35, TRERF1, ENDOG, KHDRBS2, DTYMK, FMNL3, RDH11,
AK6, IFT38, IRF8, APOL1, ZNF292, NDUFB11, GPR108, ATP2A2, DDX10, ERVK3-1, TNFRSF10A, AKT1, MIEF1, CLCN2, KLHDC2, ELMO1, AGAP2, TSTD2, GDPD5, ERCC4, AMDHD1, PPP2R2A, TAF5, PDK3, CGB7,
NECAB3, MED15, ENSA, SMIM26, POMP, BMS1, MAST2, KANK1, ECHS1, ABI1, SLCO4A1, DOK3, AKAP11, FLNA, MYNN, WWTR1, ICE1, ZNF266, NEDD9, DDAH2, KLHL5, CENPU, SLX4IP, PROSER1, ITGA4,
ASF1B, PAK1IP1, RPL13A, SAXO6, GON4L, FAF2, ZNF738, PCMT1, KLF10, CYTIP, PCYOX1, OTUD6B, JAGN1, WARS1, C8G, ENY2, TRAJ11, YWHAH, LNP1, EMC2, BMPR1A, ANKRD37, DHTKD1, SH2B2, EIF2B2,
CXorf58, RNPS1, BIVM, NGDN, FBXO7, TOM1L2, DNTTIP2, ELAPOR1, AK3, SPATA2, KLK3, KPNB1, MX1, YBEY, TTLL4, MAJIN, SPCS1, RGS16, ATP13A1, ZC3H7A, CEP162, POM121C, UAP1L1, SCAND1, TBC1D22A,
RPS27L, BLOC1S5, ABCE1, CSKMT, ZBED11, PPIF, LMNTD2, MTERF4, C5AR1, NGEF, KBTBD2, PDLIM1, NUDT22, MYO1B, BPTF, EML4, ZNF644, PPDPF, HES1, TAX1BP1, MRPS7, IL2RG, MED28, SLC25A12, DBP,
EIF4A1, WWP1, MGMT, DOLPP1, RAD54B, ANKRD26, PPP1CB, GMPPA, SDHD, IFITM1, GPR107, KLC1, MPST, METAP1D, GSTK1, KIR3DX1, ZNF134, FAM193A, SPN, CDC25C, CCNB2, UBXN6, NYAP1, CDCA8, KLF6,
TOMM40L, SENP6, CEP20, NDUFAF1, FUZ, VCPKMT, ECHDC1, NPM1, SPRY4, BCL7B, SYNGR4, HSPA14, ABHD8, PARP12, CSNK2B, ZNF232, ADGRG1, RASA4, FZD2, CAMK2D, XPA, BASP1, ZNF852, KCNIP2, C21orf91,
ALDH16A1, NAA15, CHPT1, GNA12, IRF1, GRID2IP, CAPZA1, QARS1, MVD, KIF3C, UBE2O, ACAT1, DIXDC1, SLC25A43, DPY19L3, GFER, VTI1B, WDR13, REEP6, THUMPD1, SLAMF7, SPATC1, RPN1, PLCB2, POLR2E,
POLG2, VAV1, NUDC, SIGMAR1, BRD3OS, TMTC4, CNOT11, SPMIP3, SEC61A2, CENPW, ARRB1, ZNF263, MRPL20, SLC43A2, H1-3, SELENOT, NCLN, TTPAL, MTMR10, SPRYD7, ZNF627, PCBP4, H2BC17, SPATC1L, FAM221A,
MIF, ADCK2, RPS21, ZDHHC12, IKZF2, NOP2, COG2, UBALD1, MBTPS1, EIF4G3, NUDT8, ELOB, EEF2K, MEF2D, EXOSC2, SAT1, BAD, EI24, CSDE1, TMEM128, SPPL3, GSTO1, RACK1, TNRC6C, XPO5,
MYO15A, ORMDL3, KTI12, CADM1, TGIF2, TRAJ27, RLF, MATCAP1, IMPG1, H1-5, ZNF692, DNAJB4, SFR1, TRAF3IP3, TPK1, ZNF773, NR2C1, UBC, MC1R, PLEKHJ1, TAF12, MAFF, WDR45, ZNF660, EZR,
GPAT4, SASS6, MIMS2, WEE1, FAN1, UBR4, BCL9, INAVA, THAP3, SLC16A13, PARP4, GPATCH4, DDHD2, SPATA1, RNF43, EP400P1, TEF, LSM5, NCAPH2, DHRS3, PCCA, TAOK3, UBE2V2, COMMD10, TMEM131,
MEAF6, GTF2E1, TUBA1C, LEPR, ADNP, SLC67A1, PIGL, TMEM42, AFTPH, IGKV4-1, ADAM17, TNFSF13B, UACA, FAM76B, CBLB, COX7A2L, KLK15, SCO2, RDH14, INTS3, SLC19A1, DDX17, CLASP2, SERTAD2, FARP2,
TBC1D19, TRMU, BLCAP, CAMSAP1, ZNF600, BLOC1S5-TXNDC5, NFIB, MRPS26, LRRC47, WDR91, SLC16A7, DUSP14, ILK, WDR33, GTPBP6, LAP3, TRIR, MMD, KHDC4, RHBDD1, EHD1, ZNF514, MSRB1, CKAP2, TAB2,
COA1, EEF1G, ADCK5, ANKRD24, SLIRP, CHFR, MAVS, TCF7, TRIM68, FCHO1, MORN3, C18orf21, HSPA13, ZBTB25, MAP3K4, BANP, BCAR1, ALMS1, SLC20A1, MICU2, BCKDHB, DYM, CDH15, CNTN2, UCK2,
PAICS, SPATA7, INO80, GGNBP2, BIRC3, JUND, SPSB1, ZNF337, HELZ, ZNF548, ACOT13, RAMP2, ESPNL, DEDD, MRPL46, ADPRM, FBXL17, VPS4B, SWT1, ALG11, AGPAT1, NRN1L, BLVRA, HEXB, GPS2,
ZNF565, RASGEF1B, DNAH7, LCORL, SLC67A2, GET3, HSPA1B, TARBP1, SERINC3, CD72, SCAF4, POLR1A, PIP5K1A, TIMM21, PISD, CIMAP1B, HOXC4, SFTA2, ZNF646, BICD1, S100A11, DLGAP1, RBM5, HLA-C, RCN1,
WDR83, ATR, WDR70, LRPAP1, UCKL1, C1orf216, ERICH1, TNFRSF1A, B4GALNT1, MTHFD2, PTK6, COLEC11, TATDN2, DNAJC16, CUL3, RAD51C, CFAP61, NCOA1, AZI2, PLAG1, ZDHHC4, EGR4, INKA1, ALDH1A3, TCF25,
ZNF440, PA2G4, SLC35E1, GOT1, IGHV3-15, SLC35F6, ORC2, RPS4X, PTGR2, LBR, SUZ12, LYRM1, PRKACA, MTNAP1, MTMR8, ORMDL1, CEP135, PCBP2, MALT1, DDX39A, PKN2, PTMA, STARD13, SH3TC1, NOLC1,
MLKL, SLC17A5, TMEM205, EBPL, DNAAF8, KIAA1217, CENPX, DAAM1, POLA2, TBCC, BRWD1, ATXN1, GBA1, UBA7, PIP4K2B, GRWD1, ZNF107, TMEM53, TPP1, NCKIPSD, MRPL19, PARP16, RND1, RUSC1, CHCHD3,
SUPT7L, SYNCRIP, SCLY, CD53, USP8, VDR, EPG5, CNOT2, EEF1AKMT2, PEX16, FBH1, KCTD6, CNOT6, MT-CO1, FOXJ2, COPB2, PCDHGA11, BBC3, HLA-DOA, OSCP1, LPCAT4, THTPA, CD46, ASPSCR1, OGA,
RNF145, PARP2, ZNF148, PHF2, LIAS, RTEL1-TNFRSF6B, CORO7-PAM16, SLC31A1, NHSL1, SDE2, DIAPH1, CUL4B, HMGN5, COX4I1, PTGR3, MTA2, DYNC1LI2, XPC, KIAA0825, MSANTD2, ACYP2, CNBD2, MOCS3, RNF114, NBEAL1,
LRRC27, TMEM154, CTNNAL1, HLA-DPA1, RPRD1B, NEDD8-MDP1, ABT1, SSU72, E2F1, PDLIM2, RMDN3, NCDN, BMF, RNF144B, ZNF260, TPD52, PRPF38A, LNPK, GOLGB1, SDCCAG8, DEF6, SGSM3, SNRPF, ZSCAN26, GCDH,
TBX1, ZNF443, DDX19A, ZDHHC18, ANKMY1, EMC4, ZNF256, PPP2R5D, NME6, ZC3H10, SRP72, SELENOM, AGO3, EIF2B4, ANAPC1, PLEKHM1, EXTL3, WIPF2, ZNG1E, TRMT10C, DPP3, MAZ, PKIB, CYP2J2, PFDN5,
MTCH2, H2BC14, ZNF480, UST, WBP1L, LMBR1L, KSR2, HNRNPL, BTF3, ATG16L1, PLIN2, DUS3L, STAT3, TBC1D13, AFDN, APOLD1, YIF1B, GLI4, EIF4A3, KAT7, NABP2, C14orf93, TCTA, MT-ND5, CHIC1,
PARP15, ZNF497, ZFYVE1, WDR89, ZBTB11, HSP90B1, DHODH, BTG1, STK35, SELENOI, FAM174B, FBXO46, IL10RA, OSBPL9, FLYWCH2, NAA80, ELOC, USP53, SLAIN2, TBC1D2, CEP19, ZDHHC6, MIOS, SRCIN1, ORAI1,
GYS2, ERBB3, ANG, SSC4D, ZNF138, RPS23, ALS2, SIDT2, MED24, RPS10, TYW2, LIMK2, ZMAT2, PFKFB4, PIGX, SNX8, ZFAND1, LARGE1, DOCK11, RHNO1, MRPL54, ALG10B, SPAG8, C9orf72, CDC42BPB,
PAM16, CBL, RBM7, CARS1, DYNLT3, FRG1, ZFP36L1, SEC23A, RAB8A, HEXA, CAMTA1, GLYCTK, ZNF574, MRPS16, RAPGEF6, BORCS5, PSMB4, APPBP2, PLBD2, MYL6B, RAB3D, CELSR3, ZBTB35, DMAP1, N4BP2L1,
CCDC43, RPL3, MED21, CARMIL2, PIP4K2A, PSMA7, ERBB2, SLC66A2, TRAPPC8, NEU3, POU2AF3, HGH1, GPR63, ZNF484, FXYD6, RBM34, C19orf73, IDH3A, BBLN, AKAP1, DOP1A, MYBBP1A, TMEM187, TANGO2, PLPP5,
GPRASP1, ETFBKMT, MAP3K8, SMG1, ACTR3, FKBPL, TBC1D31, TBC1D10A, FSTL3, NAA35, PPIG, TRGV1, TRAPPC9, MRPL14, ING5, KRABD5, COX6C, MMP9, NFKBIA, RCL1, TBC1D1, MARF1, TRNP1, ALG8, ZNF717,
CLECL1, PTDSS2, NDUFA13, RABL6, CLTCL1, SLC30A9, EGLN2, FANCI, ARL5A, WASF1, PMEL, POLB, PMS1, EIF4E, ZNF567, PACS1, TIGD4, ZNF142, HNRNPC, COQ3, ZNF398, TNFRSF10B, NICN1, PEX39, RUMY2,
DOLK, OPLAH, DNAJB2, ZNF35, RIGI, USP15, NRG1, NAV2, SCN4B, THSD4, SPARC, SREBF1, SUMF2, HS1BP3, DPH2, LEFTY1, PTBP2, MLH1, RECQL, RPL7, OGDH, SLC25A38, INTS6L, MDH1, LTV1,
CCDC102B, PRELID3A, TBCB, WBP1, ACP6, ZNF800, CSNK1D, MTF1, BAIAP2, CENPH, SEPTIN1, RNF111, ZC3H6, USP46, SLC7A1, MINDY3, PLEKHG5, LMTK2, HIF1AN, ULK4, USO1, MSL1, MCRIP1, ZNF737, PACRG,
ZG16B, LRTOMT, GNGT2, PLAGL2, MRPL50, HEXIM2, LRRFIP2, RAB20, PALM2AKAP2, SOCS7, CCNB1IP1, SUMO1, SSR3, SF3A2, DRC4, TSSK3, DBNL, ZCCHC4, ATL1, WDR18, NTRK1, ST20, FOXP4, NFIC, CHAF1B,
ZNF385A, DDB1, PHB1, EIF3G, LRRC37A3, ARL6IP1, CD48, LITAF, CALM3, IKBKG, INTS2, WBP2, SLC25A42, FAM222B, ELAC2, CBX6, RRP12, PDP1, LCK, MAP4K1, TTC23, SLC37A2, RXYLT1, TAF2, ARFIP1,
DOCK6, ZNF331, KCNH2, NDUFAF6, ZC3HC1, FXN, ATP5F1C, LIN52, RPS25, GCLC, IL4R, SPHK1, STAT5A, CNOT10, CCDC157, TMEM18, UBE2I, FIBP, SEPTIN7, MTTP, PRKCSH, BTN3A3, PAPOLG, DOCK4, CCDC167,
MALSU1, ARL2, RTF2, FOXJ3, POLL, SENP7, ZNF529, GOLGA3, ISCA2, SLC71A3P, RPAP2, ATG12, HVCN1, SMARCE1, REEP4, YJU2, CCDC83, ETS1, PATZ1, C1QTNF6, CLEC2D, PLAC8, MYO19, WDR17, L3MBTL1,
OTUB1, CCDC59, FAM228B, ZNF569, AARSD1, TEX14, AFG1L, TP63, LIG4, LRRC49, ABI3, HAAO, RPL39, VMA12, STX4, NSMCE1, CPQ, OSBPL8, KLF13, DHX16, DBF4B, UPK3A, PSMD9, INTS5, NCBP3,
MAP4, IRS2, PSME3, SERPINH1, ARMH1, MOSMO, RBM25, ZNF772, RSRP1, CANX, RPL11, IQCE, OXCT1, TMX4, BRD10, SAFB, GMEB1, ZNF792, CCT7, CHD4, KMT2E, PAXIP1, GPX1, AANAT, THAP1,
UBTD1, SHLD2, TFPI, LLGL2, PDCD10, LTN1, ZNF587, SHOC2, TINF2, PIGO, IBTK, PDCL, ARID1A, DHX15, ABCC1, FAM8A1, NBPF26, SLC6A6, CALM1, AKR1A1, NMNAT1, CACNA1E, IL9R, BBOF1, PDE1B,
MTLN, AHI1, ATP5F1B, FGGY, CTSH, SMG6, ADGRD1, RRM1, KIAA1958, CRADD, TSG101, TSLIG1, PEX7, GLDC, CBX3, FYRD1, TP53BP1, HROB, GRHL1, NTPCR, RNF103, DIO2, CHKB, GAB2, SPAG5,
CASP7, ZNF468, USP28, RPGRIP1L, CARS2, SETD4, MOAP1, SIPA1L3, TMEM186, MNMIP1, RPUSD4, WNT10A, COMMD8, SNTG2, KDM2A, RB1CC1, RANBP3, LDHB, ZNF761, SYS1, RNF227, NOTCH2NLA, ARHGEF17, SPOP, PJVK,
KCNN4, BTD, BATF3, RNF121, APBB2, NELFB, PLS1, RNF38, PSCA, PIM1, REXO4, NCK1, KLF2, YARS1, HSP90AB1, PANK1, MRPL32, LRWD1, ANKRD23, TIMM13, LLGL1, PPP2R5C, DDX56, MCAM, TFE3,
SLC35H1, DYNLL1, SYCE3, RPS14, H2AC20, GAPVD1, PINLYP, LIN7B, PHF20L1, AGO2, C1orf50, ZNF668, ITGAV, COPB1, AKAP10, KLHL18, CAPZA2, ABHD14B, TRIM22, RILPL1, EBNA1BP2, USP6NL, ESYT1, SCAMP4, NPAT,
OAS1, DAD1, HERC4, HDAC6, SOD2, CEBPZ, STPG2, C11orf71, IFT140, PNPLA3, TBC1D17, NFATC2IP, TUSC2, DTNBP1, TNF, IMPDH2, NTHL1, TMEM203, LRRC46, TACC1, CC2D2B, DDX60, CBX1, TROAP, MYEOV,
PTPN4, RMND5B, IFFO2, ST6GALNAC4, OSTC, ARHGAP11B, CTSB, RNASE4, FASTKD2, INTS14, FAM168A, LTBP4, CCL3, ZNF808, TMC6, C16orf86, RBMX, ZNF155, MTX2, TMEM79, DCUN1D3, MAN2B1, CDK5R2, SAMD4B, ZNF770
